MI neuron
Caenorhabditis elegans, Alliance of Genome Resources curated wild-type expression

Neuron class of one pharyngeal motor neuron/interneuron.

Identifier: WBbt:0003664
Parent terms: is a interneuron; is a motor neuron; is a pharyngeal neuron; part of metacorpus

Genes expressed here (38):
- acc-1 (Acetylcholine-gated chloride channel subunit acc-1;Ligand-gated ion channel 50): (Nematoda Life Stage, in situ reporter) PMID:26705699
- ahr-1 (Aryl hydrocarbon receptor protein 1): (Nematoda Life Stage, in situ reporter) PMID:15136141
- alr-1 (Homeobox ARX homolog alr-1): (L4 larva Ce, in situ reporter) PMID:32814896
- C10C6.7 (uncharacterized protein): (Nematoda Life Stage, in situ reporter) PMID:26949257
- ceh-100 (Homeobox domain-containing protein): (L4 larva Ce, expression assay) PMID:32814896
- ceh-18 (Homeobox protein ceh-18;POU domain protein): (L4 larva Ce, in situ reporter) PMID:32814896
- ceh-21 (Homeobox protein ceh-21): (L4 larva Ce, in situ reporter) PMID:32814896
- ceh-30 (Homeobox protein ceh-30): (L4 larva Ce, in situ reporter) PMID:32814896
- ceh-34 (Homeobox protein ceh-34): (L4 larva Ce, in situ reporter) PMID:32814896; (Nematoda Life Stage, in situ reporter) PMID:20713707
- ceh-38 (Homeobox protein ceh-38;One cut domain family member): (L4 larva Ce, in situ reporter) PMID:32814896
- ceh-39 (Homeobox protein ceh-39): (L4 larva Ce, in situ reporter) PMID:32814896
- ceh-41 (Homeobox domain-containing protein): (L4 larva Ce, in situ reporter) PMID:32814896
- ceh-44 (Homeobox protein cut-like ceh-44): (L4 larva Ce, expression assay) PMID:32814896
- ceh-45 (Homeobox domain-containing protein): (L4 larva Ce, in situ reporter) PMID:32814896
- ceh-48 (One cut domain family member): (L4 larva Ce, in situ reporter) PMID:32814896
- ceh-58 (Homeobox domain-containing protein): (L4 larva Ce, expression assay) PMID:32814896
- ceh-74 (Homeobox domain-containing protein): (L4 larva Ce, in situ reporter) PMID:32814896
- ceh-79 (Homeobox domain-containing protein): (L4 larva Ce, in situ reporter) PMID:32814896
- ceh-82 (Homeobox domain-containing protein): (L4 larva Ce, in situ reporter) PMID:32814896
- ceh-88 (Homeobox domain-containing protein): (L4 larva Ce, in situ reporter) PMID:32814896
- ceh-89 (Homeodomain-only protein): (L4 larva Ce, expression assay) PMID:32814896
- dop-5 (G-protein coupled receptors family 1 profile domain-containing protein): (Nematoda Life Stage, in situ reporter) PMID:27984591
- eat-4 (Major facilitator superfamily (MFS) profile domain-containing protein;putative vesicular glutamate transporter eat-4): (Nematoda Life Stage, in situ reporter) PMID:24243022
- exc-7 (RRM domain-containing protein): (newly molted young adult hermaphrodite Ce, expression assay) PMID:32550450
- fax-1 (Nuclear hormone receptor family member fax-1): (Nematoda Life Stage, in situ reporter) PMID:10648229
- glr-7 (GLutamate Receptor family (AMPA)): (Nematoda Life Stage, in situ reporter) PMID:11222641
- glr-8 (Ionotropic glutamate receptor L-glutamate and glycine-binding domain-containing protein): (Nematoda Life Stage, in situ reporter) PMID:11222641; (Nematoda Life Stage, in situ reporter) PMID:33378642
- his-9 (Histone H3): (Nematoda Life Stage, in situ reporter) PMID:22177093
- inx-5 (Innexin-5): (Nematoda Life Stage, in situ reporter) PMID:19621339
- lgc-38 (Gamma-aminobutyric acid receptor subunit beta): (Nematoda Life Stage, in situ reporter) PMID:27740909
- lin-41 (Protein lin-41): (Nematoda Life Stage, expression assay) PMID:35622497
- lite-1 (High-energy light unresponsive protein 1): (Nematoda Life Stage, in situ reporter) PMID:25640076
- nlp-3 (Neuropeptide-Like Protein): (Nematoda Life Stage, in situ reporter) PMID:11717458
- pnc-1 (nicotinamidase): (Nematoda Life Stage, in situ reporter) PMID:24753121
- sams-5 (putative S-adenosylmethionine synthase 5): (Nematoda Life Stage, in situ reporter) PMID:21041366
- sng-1 (Synaptogyrin homolog 1): (Nematoda Life Stage, in situ reporter) PMID:21689733
- unc-47 (Vesicular GABA transporter): (Nematoda Life Stage, in situ reporter) PMID:27740909
- unc-8 (Degenerin unc-8): (Nematoda Life Stage, in situ reporter) PMID:33378642
